Gene list: maintenance of apical/basal cell polarity (GO:0035090)
Species: Drosophila melanogaster
Database: FlyEnrichr library GO Biological Process 2018
Set type: genes annotated to a Gene Ontology biological process

Genes (12):
- alc (alicorn)
- Exo84 (Exocyst 84)
- crb (crumbs)
- f-cup (flyers-cup)
- Shark (SH2 ankyrin repeat kinase)
- Rho1 (Rho1)
- Vps25 (Vacuolar protein sorting 25)
- CG3408 (uncharacterized protein)
- Lrch (Leucine-rich-repeats and calponin homology domain protein)
- TSG101 (Tumor susceptibility gene 101)
- trol (terribly reduced optic lobes)
- veli (veli)
